MP_ABNORMAL_PP_CELL_MORPHOLOGY
Mus musculus, MSigDB 2026.2.Mm, Mammalian Phenotype Ontology

any structural anomaly of the polygonal pancreatic polypeptide producing cells in the islets of Langerhans in the pancreas

Exact source: MP:0009184

Members (7):
Aqp7 Insm1 Nkx2-2 Pdx1 Sox9 Tle3 Zfp800
